Anterior pituitary gland cells
Mus musculus, PanglaoDB

Organ: Brain
Germ layer: Ectoderm

Canonical markers (11):
Prl, Pomc, Fshb, Tshb, Gh, Lhb, Pou1f1, Pax7, Pcsk1, Igsf1, Gnrhr

Other markers (23):
- Aga (aspartylglucosaminidase)
- Angpt1 (angiopoietin 1)
- Asb4 (ankyrin repeat and SOCS box-containing 4)
- Chga (chromogranin A)
- Cpeb4 (cytoplasmic polyadenylation element binding protein 4)
- Fgf10 (fibroblast growth factor 10)
- Gmppa (GDP-mannose pyrophosphorylase A)
- Gnb3 (guanine nucleotide binding protein (G protein), beta 3)
- Hepacam2 (HEPACAM family member 2)
- Mest (mesoderm specific transcript)
- Nktr (natural killer tumor recognition sequence)
- Nkx2-1 (NK2 homeobox 1)
- Nucb2 (nucleobindin 2)
- Pitx1 (paired-like homeodomain transcription factor 1)
- Pitx2 (paired-like homeodomain transcription factor 2)
- Rax (retina and anterior neural fold homeobox)
- Rab27a (RAB27A, member RAS oncogene family)
- Rcn3 (reticulocalbin 3, EF-hand calcium binding domain)
- Sez6l2 (seizure related 6 homolog like 2)
- Six6 (sine oculis-related homeobox 6)
- Tbrg1 (transforming growth factor beta regulated gene 1)
- Tmem130 (transmembrane protein 130)
- Trim30b (tripartite motif-containing 30B)
